GO term: cAMP-dependent protein kinase regulator activity
Species: Saccharomyces cerevisiae S288C
Database: Gene Ontology annotations
Description: Modulation of the activity of the enzyme cAMP-dependent protein kinase.
Identifier: GO:0008603
Synonyms: 3',5' cAMP-dependent protein kinase regulator activity; 3',5'-cAMP-dependent protein kinase regulator activity; adenosine 3',5'-cyclophosphate-dependent protein kinase regulator activity; cyclic AMP-dependent protein kinase regulator activity
Parent terms: is a protein kinase regulator activity
Child terms with annotated genes: cAMP-dependent protein kinase inhibitor activity (3)
Aspect: molecular function
Evidence codes: IEA electronic annotation; NAS non-traceable author statement

Genes annotated directly (1):
- BCY1 (cAMP-dependent protein kinase regulatory subunit BCY1): enables, IEA

Complexes and other annotated entities (6):
- cAMP-dependent protein kinase complex variant 1: enables, NAS PMID:3037314
- cAMP-dependent protein kinase complex variant 2: enables, NAS PMID:3037314
- cAMP-dependent protein kinase complex variant 3: enables, NAS PMID:3037314
- cAMP-dependent protein kinase complex variant 4: enables, NAS PMID:3037314
- cAMP-dependent protein kinase complex variant 5: enables, NAS PMID:3037314
- cAMP-dependent protein kinase complex variant 6: enables, NAS PMID:3037314

Further genes annotated to more specific terms (2):
GPB1, GPB2
